microRNA set: RIOK2
Species: Homo sapiens
Database: miEAA, NPInter mature

microRNAs (8):
hsa-miR-452-3p, hsa-miR-100-5p, hsa-miR-519d-3p, hsa-miR-20b-3p, hsa-miR-526b-3p, hsa-miR-106b-3p, hsa-miR-106a-3p, hsa-miR-93-3p
